# DORAMAPIMOD

Organism: Homo sapiens
Source: Enrichr library DGIdb Drug Targets 2024
Set type: protein targets of a drug or compound
Resource: https://dgidb.org/

Genes (18):
- MAPK13 (mitogen-activated protein kinase 13)
- MAPK12 (mitogen-activated protein kinase 12)
- NTRK3 (neurotrophic receptor tyrosine kinase 3)
- MAP4K4 (mitogen-activated protein kinase kinase kinase kinase 4)
- CDK8 (cyclin dependent kinase 8)
- LYN (LYN proto-oncogene, Src family tyrosine kinase)
- PRKD2 (protein kinase D2)
- KDR (kinase insert domain receptor)
- YES1 (YES proto-oncogene 1, Src family tyrosine kinase)
- LCK (LCK proto-oncogene, Src family tyrosine kinase)
- MAPK14 (mitogen-activated protein kinase 14)
- MAPK9 (mitogen-activated protein kinase 9)
- PDGFRB (platelet derived growth factor receptor beta)
- FLT4 (fms related receptor tyrosine kinase 4)
- TYRO3 (TYRO3 protein tyrosine kinase)
- EGFR (epidermal growth factor receptor)
- MAPK10 (mitogen-activated protein kinase 10)
- NTRK2 (neurotrophic receptor tyrosine kinase 2)
